DNA-templated transcription initiation
Pseudomonas aeruginosa PAO1, Gene Ontology annotations

The initial step of transcription, consisting of the assembly of the RNA polymerase preinitiation complex (PIC) at a gene promoter, as well as the formation of the first few bonds of the RNA transcript. Transcription initiation includes abortive initiation events, which occur when the first few nucleotides are repeatedly synthesized and then released, and ends when promoter clearance takes place.

Identifier: GO:0006352
Synonyms: DNA-dependent RNA polymerase complex assembly at promoter; DNA-dependent transcription, initiation; DNA-templated transcription, initiation; initiation of DNA-dependent transcription; initiation of transcription, DNA-dependent
Parent terms: is a RNA biosynthetic process; part of DNA-templated transcription
Aspect: biological process
Evidence codes: IBA biological aspect of ancestor; IEA electronic annotation

Genes annotated directly (2):
- rpoB (DNA-directed RNA polymerase subunit beta): involved in, IBA
- rpoZ (DNA-directed RNA polymerase subunit omega): involved in, IBA

Genes annotated directly: involved in, IEA (25):
algU, femI, fliA, foxI, fpvI, PA0149, PA0472, PA1300, PA1351, PA1363, PA2050, PA2093, PA2896, PA3285, PA3410, PA3804, PA3899, PA4896, pvdS, rpoD, rpoH, rpoN, rpoS, sigX, vreI
